PMC6592166-thnov09p4141s4.xlsx-LC502 Down 92 sigGenes log2TE-geneSymbol
Homo sapiens, Enrichr library Rummagene signatures

Study: PMC6592166
Set type: gene sets mined from supplementary tables of open-access papers
Resource: https://rummagene.com/

Labelled down (102):
TSPAN8, ADGRA3, SLC31A2, MAGEA11, ZMPSTE24, FZD5, ABCB1, MET, CYP39A1, HYI, MAGEA4, IGF2, LSM3, TSPAN12, SIAE, PLK1, ALDH3A1, PZP, PTMS, SNCG, LIPG, MAGEA10, LSM6, MAGEA8, IFITM2,
CLRN3, ACACB, FTH1, SLC6A11, C4B, C8B, SERPINA10, INHBC, C4A, SCYL1, EPS8L3, EPB41L1, KCNJ2, OAT, MAGEA6, C9, CLDN2, RELN, TMEM63B, CABYR, CEBPA, IL1R1, SCCPDH, SLC40A1, C4B_2,
MAGEA9B, IER3, MT1X, PLA2G2A, EEF1A2, MAGEA2B, DEFB1, FLNC, MAGEA2, MAGEA9, MRPS18A, FER1L6, ACSS3, CEP68, COL5A2, SLC52A1, CLDN4, DKK4, AQP9, ZNF438, ST14, MEST, MT2A, ALG5, MAGEA12,
MUC13, DUOX2, XPNPEP2, ARG2, MEGF8, SLC52A2, C8A, B3GNT3, ITPRID2, FTL, FAT1, CYP17A1, TOMM40L, IFITM3, WNK4, PRLR, ABCC6, GCNT3, NQO1, RDH16, RBBP5, SELENOK, SLC22A12, ATP1B2, MAGEA1,
SLC29A1, MAGEA3
